Organism: Mus musculus
Source: Alliance of Genome Resources disease annotations
Evidence codes: IEA electronic annotation; TAS traceable author statement

Associated genes (1):
- Slc37a4 (solute carrier family 37 (glucose-6-phosphate transporter), member 4): implicated, TAS (Slc37a4<tm1Jyc>) PMID:12925567 | implicated via orthology, IEA based on SLC37A4 (Hsa)

Disease: glycogen storage disease Ib
A glycogen storage disease I that has material basis in homozygous or compound heterozygous mutation in the G6PT1 gene (SLC37A4), which encodes glucose-6-phosphate translocase, on chromosome 11q23.
Identifier: DOID:0081330
Synonyms: glucose-6-phosphate transport defect; glycogen storage disease type IB; GSD1B; GSD Ib
Parent terms: is a autosomal recessive disease; is a glycogen storage disease I
